Pathway: acyl-CoA hydrolysis
Species: Mus musculus
Database: MouseCyc, ConsensusPathDB

Genes (11):
Acot2, Acot7, Acot1, Acot10, Acot8, Acot4, Acot9, Olah, Acot5, Acot6, Acot3
